Gene set: lipid metabolism disorder
Species: Homo sapiens
Database: Harmonizome dataset DISEASES Text-mining Gene-Disease Association Evidence Scores
Description: An inherited metabolic disorder that involves the creation and degradation of lipids. (Human Disease Ontology, DOID_3146)
Set type: disease
Association: gene-disease associations from automated text-mining of biomedical literature
Measurement: association by text-mining

Genes (526):
USF1, APOB, DHCR7, LPL, ABCA1, LDLR, LPA, APOA1, ECM1, MTTP, LCAT, COG2, PCSK9, APOA2, PHYH, APOE, APOC3, INS, APOC2, APOA5, CETP, PHYHIP, SC5D, HMGCR, LIPC,
ANGPTL3, PPARA, ALB, CYP7A1, SAR1B, PLTP, TTPA, PNLIP, CHD1L, GPIHBP1, ABCG5, PPARG, MSMO1, ABCG1, PEX7, LIPE, EBP, SCARB1, OSBPL2, ACE, NPC1L1, P4HB, LEP, SREBF2, DLL1,
SLC25A40, TSC22D4, HRAS, F7, GNPAT, TXNIP, CRP, SHH, ABCG8, DHX40, SREBF1, MYDGF, ABCA4, ACADSB, C1orf159, NR1H3, GOT2, ABCA7, APOC1, APOA4, RXRG, GCG, NIPSNAP3A, LYPLA2, STS,
FDFT1, CAT, DYNLL1, ABCA3, OSBPL10, GPD1, VWF, COPS8, APOD, G6PC1, SH3GLB2, ELOVL1, BRF1, NSDHL, NIPSNAP3B, CYP27A1, FASN, ABCA12, CERS4, GOT1, PSTK, UXS1, LDLRAP1, SERPINC1, SERPINE1,
BUD13, ARL1, CYP4F3, CABIN1, LMF1, ME2, HSD17B4, TFPI, TGM4, SLC10A2, USF2, SCP2, COG1, SMARCD1, OSBPL9, C3, ARFRP1, PLG, SCAP, ACAD8, SACS, SP6, CYP4A22, F3, F2,
PPIG, VLDLR, PON1, HACL1, PLA2G7, SOD2, PIK3C2A, GPX1, F11R, FADS3, C5AR2, VCAM1, CYP2E1, GPX4, XKR6, ABCA13, MGAM, SELE, GGT1, SCARB2, GPX5, PCSK7, FKBP14, FFAR1, PLAT,
CD36, PIPOX, SCD, SRSF7, INSIG1, APOC4, DECR1, HNF4A, SMO, CYP4A11, ABCD1, ABCA2, GABPA, ROGDI, GSPT2, FABP4, ARPC3, ATF6, TF, ALPG, ALPP, ALPL, ACCS, KDM1B, AUH,
ZPR1, EDN1, INTS8, MVK, APOF, PPT1, ACAT1, FRRS1L, HSD11B1, DYNLRB1, ZNF202, PON2, IRAG1, IGLV2-14, TGIF1, MTOR, AMACR, BCKDK, CYP2B6, CROT, MMP9, PLA2G1B, MID1, CREB3L3, PROS1,
SULT2B1, TGM6, ICAM1, ZNF197, GLMN, BAAT, STARD8, POMC, TAP1, SLC35G5, CSTB, CCL2, PKM, ADRB3, SELP, ATCAY, KIF27, ALDH3A2, FCGR1BP, HAAO, ACLY, SERPIND1, FABP2, DHCR24, TMEM216,
TNFRSF25, CRABP2, F12, APOBEC3G, PKLR, KIF7, GABPB1, SLC4A3, TPGS2, CPT1A, HSD17B1P1, HAO2, APTX, PSMA4, NOS3, ACO2, GGT2P, SETX, CD4, OSBP, LPCAT2, IL6, SDC2, HSD3B1, F5,
CTSC, SLC27A2, LSS, SLC27A4, ECI1, IGF1, SIX3, HSD11B2, NR3C2, TAFAZZIN, REN, DARS2, HSD17B6, FBXO44, LINC00207, SPINK5, VPS13A, MINK1, IGBP1, NPTX2, DNAJC19, CLCNKB, LPIN1, CDS1, DTNA,
CYTIP, NR3C1, SERAC1, TNFAIP2, AMPD1, TMEM70, OPA3, ELP1, WASL, ABCB4, LCLAT1, POLG, PTOV1, LDB3, TGM5, DNASE1L1, HDLBP, TIMM23, MYH6, NADK, RAC2, LAMC1, CDC42, FRMD6, LIN7A,
GALNT2, TFPI2, CD96, CD1B, PNPLA2, DGAT1, HYOU1, HAO1, FERMT1, AGK, ACOX1, SERPINB6, CCDC62, ACACA, ADGRB1, FKBP1A, SNTA1, ADD1, KEL, VSNL1, MNDA, PEX2, HLCS, HCCS, FA2H,
AMT, PEX14, ABCC1, ADH5, LMNA, FBLN1, MYH7, MYBPC3, PAG1, LEPR, TMEM245, CNP, TFCP2, HMGCS2, PTCH1, ACAA1, BID, PON3, CTSA, AGXT, UBIAD1, MMACHC, EFEMP1, MKS1, CS,
ADAM19, CYP20A1, SP3, MYO5A, DMPK, GRM8, TMEM67, CRAT, ASL, CDAN1, LRP2, COASY, TCF7L2, ADSL, CDON, EVC2, SLC25A17, DHRS9, ACADS, COL1A2, NID1, POR, CANX, INSIG2, PTCH2,
HSD17B10, ACSL1, GAS1, GCDH, F13A1, HIP1, SPTB, ZIC2, EPB41, FADS2, AFP, ATP1A2, NHLRC1, PLA2G6, SRI, PNPLA6, LMX1B, SLC6A7, ASPA, LYVE1, C1QBP, CASP8, LIPI, CNBP, CHKA,
KRT1, MPV17, NPC1, GNE, SGCD, MMAB, TPH1, RER1, DYRK1A, CFL1, FKBP4, OGDH, CTRL, ALDH5A1, OTX2, SLC2A1, HRG, FBN2, IMPDH1, RPS19, ANOS1, RICTOR, FPR1, SLC67A1, LRIG1,
GLI1, FADS1, TWNK, BBS2, MGAT5, TP53INP1, SLC25A16, TGM1, MDH2, ANK1, TRIB1, IVL, SI, MDH1, LIG3, OXTR, FXN, WDFY2, FGB, CEL, ANXA7, CYP27B1, NDUFA5, BGN, NEUROG3,
SCNN1A, ADRB1, KRT14, INSC, SLC26A3, PABPN1, SERPINA7, CAV1, SRY, FLNA, TPMT, ACKR1, AMY2A, IL1R2, NR0B1, PLD2, GHR, HBA1, TXN, RHO, RHOB, PCDH15, DIABLO, HBD, HBA2,
IHH, FOXC2, TP63, INHA, ME1, SCN2A, NCR3, GCAT, ABCC8, TTR, NOX1, TNNT2, PNPLA3, HEXA, TNFRSF14, PNPO, SCN5A, FBL, PHB2, PYGB, FGF19, LST1, TNF, TNFRSF1A, ANXA5,
PYGL, GNPDA1, AHSG, MLXIPL, IRS1, SLC37A4, FOXL2, SLC2A5, ACTB, TPM1, SLC2A4, ARSH, DMD, FN1, NOX4, BCHE, PYGM, FOXA2, CACNB2, PMP22, CYP2C8, CYP2C9, BACE2, PKN1, ERN1,
ERBB4
